# Lung_Hou10_75genes

Organism: Homo sapiens
Source: GeneSigDB
Tissue: Lung
Study organism: Human
Platform: affy_U133Plus2
Source paper: PMID 20421987, TableS51

Table S5. NSCLC histology signature (short)

Genes (58):
- ABCC5 (ATP binding cassette subfamily C member 5)
- AC133561.1
- ADH7 (alcohol dehydrogenase 7 (class IV), mu or sigma polypeptide)
- ALDH3A1 (aldehyde dehydrogenase 3 family member A1)
- ALDH3B1 (aldehyde dehydrogenase 3 family member B1)
- ATP1B3 (ATPase Na+/K+ transporting subunit beta 3)
- BICD2 (BICD cargo adaptor 2)
- CALML3 (calmodulin like 3)
- CAPNS2 (calpain small subunit 2)
- CBFA2T2 (CBFA2/RUNX1 partner transcriptional co-repressor 2)
- CGN (cingulin)
- CLCA2 (chloride channel accessory 2)
- CLDN3 (claudin 3)
- DAPL1 (death associated protein like 1)
- DENND2C (DENN domain containing 2C)
- DSC3 (desmocollin 3)
- DST (dystonin)
- FGFBP1 (fibroblast growth factor binding protein 1)
- FOXE1 (forkhead box E1)
- FRMD6 (FERM domain containing 6)
- GBP6 (guanylate binding protein family member 6)
- GJB5 (gap junction protein beta 5)
- GJB6 (gap junction protein beta 6)
- GRHL3 (grainyhead like transcription factor 3)
- HPN (hepsin)
- JUP (junction plakoglobin)
- KIF1A (kinesin family member 1A)
- KRT13 (keratin 13)
- KRT14 (keratin 14)
- KRT15 (keratin 15)
- KRT16 (keratin 16)
- KRT6A (keratin 6A)
- KRT6B (keratin 6B)
- MAST4 (microtubule associated serine/threonine kinase family member 4)
- MIR205 (microRNA 205)
- NTRK2 (neurotrophic receptor tyrosine kinase 2)
- PKP1 (plakophilin 1)
- PTPRZ1 (protein tyrosine phosphatase receptor type Z1)
- RP11-443P15.2
- S100A11 (S100 calcium binding protein A11)
- S100A16 (S100 calcium binding protein A16)
- S100A2 (S100 calcium binding protein A2)
- S1PR5 (sphingosine-1-phosphate receptor 5)
- SACK1C (scaffolding CK1 anchoring protein C)
- SERPINB13 (serpin family B member 13)
- SLC26A9 (solute carrier family 26 member 9)
- SLC2A1 (solute carrier family 2 member 1)
- SPRR1A (small proline rich protein 1A)
- SPRR1B (small proline rich protein 1B)
- SPRR2A (small proline rich protein 2A)
- SPRR2B (small proline rich protein 2B)
- SPRR3 (small proline rich protein 3)
- TACSTD2 (tumor associated calcium signal transducer 2)
- TMPRSS11D (transmembrane serine protease 11D)
- TP63 (tumor protein p63)
- TRIM29 (tripartite motif containing 29)
- ULBP2 (UL16 binding protein 2)
- VSNL1 (visinin like 1)
